Organism: Mus musculus
Source: miEAA, miRTarBase mature

microRNAs (1):
mmu-miR-15a-5p

microRNA set: Fasn
